Organism: Homo sapiens
Source: Orphanet rare diseases and associated genes

Associated genes (1):
- LMNA (lamin A/C): disease-causing germline mutation(s), PMID:19283854

Disease: Dilated cardiomyopathy-hypergonadotropic hypogonadism syndrome
A rare developmental defect during embryogenesis characterized by the association of dilated cardiomyopathy and hypergonadotropic hypogonadism. Additional features, which vary between patients, may include facial dysmorphism (including prominent nasal bone, beaked nose, micrognathia and ptosis), intellectual disability, progeroid appearance, skeletal abnormalities (such as scoliosis or osteoporosis), collagenoma, and metabolic abnormalities including lipodystrophy.
Identifier: ORPHA:2229
Parent terms: is a Syndrome associated with dilated cardiomyopathy; is a Laminopathy with striated muscle involvement; is a Rare disorder with hypergonadotropic hypogonadism
